signal transduction involved in regulation of gene expression
Gallus gallus, Gene Ontology annotations

Any process that modulates the frequency, rate or extent of gene expression as a consequence of a process in which a signal is released and/or conveyed from one location to another.

Identifier: GO:0023019
Parent terms: is a signal transduction; part of regulation of gene expression
Aspect: biological process
Evidence codes: IBA biological aspect of ancestor; IEA electronic annotation

Genes annotated directly (3):
- PLA2G10 (phospholipase A2 group X): involved in, IEA
- CER1 (cerberus 1, DAN family BMP antagonist): involved in, IBA
- EPCAM (epithelial cell adhesion molecule): involved in, IEA
